Organism: Homo sapiens
Source: DSigDB
Evidence: text mining of abstracts

Genes named with it (1):
- TYR (tyrosinase): PMID 22066229, 19833500, 21042905, 21042905, 23113670, 21074940

Compound: P-CRESOL
